Transcription factor: ZNF174 (zinc finger protein 174)
Species: Homo sapiens
Database: ChEA3 tissue library, colon
Content: genes co-expressed with the factor in samples of this tissue

Co-expressed genes (300):
TCP10L DUXAP8 COQ10A NBEAP3 SLC25A52 IFNWP19 THAP9 RIOX1 FAM187A RP11-98J23.2 GS1-259H13.13 ZNF322 RP11-795F19.5 ZSCAN32 BEND3P3 SKOR1 RCL1 RITA1 AC093724.2 TBC1D26 PELI3 ZRANB1 TEX21P LA16C-60H5.7 PPP2R2D
ELOA ALX3 AL450992.6 SERGEF MICE SPTLC1P1 RP11-1415C14.4 ANKRD18EP RP11-307N16.6 SMURF2P1 OBI1 JAKMIP3 TUBBP5 FAM91A3P CASP8AP2 PTCHD3P1 RP11-632K20.2 XXBAC-BPG32J3.20 PRIM2 GPR61 DNASE1L2 CBR3 RP13-33H18.1 AC000095.12 RP11-453E17.3
RP11-402G3.3 RP11-96C23.11 CCDC150P1 NUTM2A ZFP90 MED27 DFFBP1 ZNF211 HOXA1 BEND3P1 RP11-481A20.10 NFATC3 OR2C3 FBP2 SCAMP1 GCSHP5 LRRC37A17P TCAF2P1 LINC03124 TBC1D14 UBE2Q2 RP11-894J14.5 CTD-2547E10.6 FAM91A1 BMS1P3
C1QTNF3-AMACR CTD-2666L21.1 LBX2 FAM182B RP13-512J5.1 SUGT1P1 MFAP3L AC243587.1 HMGN2P5 PTENP1 MRPS31P4 NUPR2 RP11-50E11.2 GUSBP4 OR6E1P ZNF670 AC010547.9 TUBA3D BMS1P22 ADAM21 RP11-1280N14.3 BRMS1L RP11-55J15.2 CDIPTOSP KLRA1P
AKAP17BP MNAT1 BMS1P4 FBXW10B MIPEPP3 FAM27E3 PARG SORD2P FAM86HP MC1R DDN RP11-553K23.2 ALG10 ZNF410 FBXL13 RP11-702H23.2 CSNK1G1 AP002884.2 INCA1 IMPA1P1 STRIP1 BTNL10P RPS10 BP-21264C1.1 YY1
AC018804.6 DCST1 TUBA8 CDRT15 RP11-27I1.4 MAPKBP1 RAB28P5 DUXAP9 KCNIP2 TYW3 BMS1P7 RP11-611O2.3 AC027682.1 CTC-459F4.6 ST13 TEX12 CCNQ CTD-2116N17.1 CSNK2A3 ZCCHC18 HMGB1P35 KPNA6 UNC119B RCN1P2 AC213203.1
RP11-574K11.31 RP11-346J10.2 AF011889.5 GJA9 VXN KIF28P MANEAL RP11-100G15.12 MED28P7 AC005779.2 RP11-231C14.6 RP3-465N24.5 ZNF337 RP11-343C2.9 ZFTA RP11-106M3.2 CCSAP RPL13P6 CCDC192 TSTD3P ULK4P2 ZNF705A HCG27 ST3GAL1P1 BP-2171C21.2
FAM27B TDH KRT73 KCNK4 PFN1P6 RP11-403P17.5 BMS1 CTC-250P20.2 RP11-74M13.5 RP11-690I21.3 H1-12P HNRNPA1L2 RP4-777O23.3 TSSK2 BAHD1 ZNF512 RP11-69H7.2 RP11-146B14.1 ERLEC1P1 RP11-1277A3.2 DCP1A RP11-508N22.9 RP11-214K3.25 FAM90A2P RP4-614O4.11
TTC36 CTD-2574D22.6 MRPL35P3 ZC3HC1 AC009120.3 AC010642.2 RP11-496I2.5 GABARAPL3 RFPL1 RPL23AP64 CPLX3 IFITM4P LRRC37A6P RP11-309L24.4 SPINK7 SIGLEC22P PFN1P3 CTD-2104P17.1 PDPR LINC00674 RP11-23J9.6 OR8T1P CTD-2313N18.7 AC073135.8 CICP6
STX6 PGBD4P3 RP11-64D22.5 RP11-262H14.11 DNAJC9 XX-FW81066F1.2 RP11-23J9.7 ENPP7P1 RP11-266K4.1 ANTXRLP1 VPS11 RP3-511B24.5 GOLGA8M RP11-141C7.5 RP11-551L14.8 FLG AC090958.5 RP11-369J21.13 SNX18P26 FAM238A PPP1R2P1 RAB40AL AC004381.8 FAM25A DEFB109D
RP11-403I13.4 CTC-295J13.3 FAM25BP ATE1OSP RPSAP41 RPL32P29 RP11-403I13.9 RP11-295P9.13 RP11-885B4.2 ZNF883 GPR79P UOX RHOXF1P1 RP11-84A14.6 OR5BK1P PRSS51 BMS1P12 CPSF1P1 DASS-23B5.1 HMGN2P47 RP11-392E22.5 NBPF5P OR2A1 LA16C-306E5.2 GLUD1P6
RP5-937E21.8 MED6 RP1-172N19.1 C5orf67 RP11-157L3.6 ACOT6 RP11-382B18.5 DEFB131A AC055876.1 RP11-1221G12.2 CTXN2 ENPP7P3 DEFB109B PTP4A1P6 YTHDF3 GIMD1 ENPP7P7 PARGP1 AC007228.8 CLDN34 MOXD2P AC131097.4 RP11-433C9.3 PDZK1P1 RP11-330M2.4
